Disease: long QT syndrome 11
Species: Rattus norvegicus
Database: Rat Genome Database disease ontology annotations
Description: A long QT syndrome that has material basis in dominant inheritance of mutation in the AKAP9 gene on chromosome 7q21.2.
Identifier: DOID:0110652
Synonyms: AKAP9-RELATED CONDITION; LQT11
Parent terms: is a autosomal dominant disease; is a long QT syndrome
Evidence codes: ISO sequence orthology

Genes annotated directly (1):
- Akap9 (A-kinase anchoring protein 9): ISO from CTD; ISO from OMIM; ISO from ClinVar PMID:17576681
